stat5-transcription-factor
Homo sapiens, Harmonizome dataset Phosphosite Textmining Biological Term Annotations

Set type: biological term
Association: protein-biological term associations by occurrence of biological term in abstracts of publications describing phosphosite on protein
Measurement: association by text-mining

Genes (66):
DOK1 PDGFRB IL4R STAP2 FOXO3 CBL IL7R JAK1 IL21R CSF3R CSF1R OSMR JAK3 CRKL PTPN11 GATA1 LEPR LYN STAT4 STAT5A NFATC1 MAP2K1 SRC FLT1 STAT5B
FLT3 MAPK14 EPOR SHC1 MAPK3 RPS6 STAT1 ABL1 FGFR3 TP53 CSF2RB PTK2B IL2RB CREB1 ETV6 PGR GAB2 EGFR JAK2 MAPK1 PECAM1 STAT6 CHEK2 PPP1R12A MPL
INSR STAT3 ATM BTK GRB2 BAD PRL PRLR RHOA RAD51 PTPN6 AKT1 RPS6KA1 GHR ELK1 IL9R
